PMC7789593-13059 2020 2213 MOESM5 ESM.xlsx-Table 1-Table 1 Genes Computationally Predicted To Be Mediators Of JunD Influence On CRC Progression In Down-Analysis Set
Homo sapiens, Enrichr library Rummagene signatures

Study: PMC7789593
Set type: gene sets mined from supplementary tables of open-access papers
Resource: https://rummagene.com/

Labelled down (93):
- ABCB6 (ATP binding cassette subfamily B member 6 (LAN blood group))
- ABLIM1 (actin binding LIM protein 1)
- ACSL1 (acyl-CoA synthetase long chain family member 1)
- ACTN4 (actinin alpha 4)
- AK4 (adenylate kinase 4)
- AK4P3 (adenylate kinase 4 pseudogene 3)
- ANLN (anillin, actin binding protein)
- ATP6V0E1 (ATPase H+ transporting V0 subunit e1)
- B4GALT5 (beta-1,4-galactosyltransferase 5)
- BCL2L1 (BCL2 like 1)
- CAB39 (calcium binding protein 39)
- CBX1 (chromobox 1)
- CDC42BPA (CDC42 binding protein kinase alpha)
- CDYL (chromodomain Y like)
- CFAP97 (cilia and flagella associated protein 97)
- CKAP2L (cytoskeleton associated protein 2L)
- CLDN4 (claudin 4)
- COBL (cordon-bleu WH2 repeat protein)
- DENR (density regulated re-initiation and release factor)
- DLG3 (discs large MAGUK scaffold protein 3)
- DPP9 (dipeptidyl peptidase 9)
- EHF (ETS homologous factor)
- EIF5 (eukaryotic translation initiation factor 5)
- ELF3 (E74 like ETS transcription factor 3)
- EMP1 (epithelial membrane protein 1)
- ERC1 (ELKS/RAB6-interacting/CAST family member 1)
- EZH2 (enhancer of zeste 2 polycomb repressive complex 2 subunit)
- FAM133A (family with sequence similarity 133 member A)
- FAM133B (family with sequence similarity 133 member B)
- FAM234B (family with sequence similarity 234 member B)
- FGF3 (fibroblast growth factor 3)
- FNDC3B (fibronectin type III domain containing 3B)
- FOXO3 (forkhead box O3)
- GBP1 (guanylate binding protein 1)
- GBP2 (guanylate binding protein 2)
- GBP3 (guanylate binding protein 3)
- GDF15 (growth differentiation factor 15)
- GPR161 (G protein-coupled receptor 161)
- GPRC5A (G protein-coupled receptor class C group 5 member A)
- HMGCL (3-hydroxy-3-methylglutaryl-CoA lyase)
- ITGA6 (integrin subunit alpha 6)
- ITGB1 (integrin subunit beta 1)
- KALRN (kalirin RhoGEF kinase)
- KLHL12 (kelch like family member 12)
- KRT23 (keratin 23)
- LIMS1 (LIM zinc finger domain containing 1)
- MARK3 (microtubule affinity regulating kinase 3)
- MBNL2 (muscleblind like splicing regulator 2)
- MED15 (mediator complex subunit 15)
- MGAT5 (alpha-1,6-mannosylglycoprotein 6-beta-N-acetylglucosaminyltransferase)
- MRPS2 (mitochondrial ribosomal protein S2)
- MT1X (metallothionein 1X)
- MT2A (metallothionein 2A)
- MTURN (maturin, neural progenitor differentiation regulator homolog)
- NFYC (nuclear transcription factor Y subunit gamma)
- NME1 (NME/NM23 nucleoside diphosphate kinase 1)
- NME1-NME2 (NME1-NME2 readthrough)
- NME2 (NME/NM23 nucleoside diphosphate kinase 2)
- NME2P1 (NME2 pseudogene 1)
- NRP1 (neuropilin 1)
- PDGFA (platelet derived growth factor subunit A)
- PDLIM3 (PDZ and LIM domain 3)
- PGS1 (phosphatidylglycerophosphate synthase 1)
- PHB1 (prohibitin 1)
- PMEPA1 (prostate transmembrane protein, androgen induced 1)
- PPP2CA (protein phosphatase 2 catalytic subunit alpha)
- PRDM4 (PR/SET domain 4)
- PYGO2 (pygopus family PHD finger 2)
- RAPGEF1 (Rap guanine nucleotide exchange factor 1)
- RBCK1 (RANBP2-type and C3HC4-type zinc finger containing 1)
- RCAN1 (regulator of calcineurin 1)
- RRP12 (ribosomal RNA processing 12 homolog)
- RTN4 (reticulon 4)
- SERINC2 (serine incorporator 2)
- SETD5 (SET domain containing 5)
- SH3RF1 (SH3 domain containing ring finger 1)
- SMCO2 (single-pass membrane protein with coiled-coil domains 2)
- SMG7 (SMG7 nonsense mediated mRNA decay factor)
- SMIM20 (small integral membrane protein 20)
- SNX25 (sorting nexin 25)
- SRSF1 (serine and arginine rich splicing factor 1)
- STAMBPL1 (STAM binding protein like 1)
- TBC1D20 (TBC1 domain family member 20)
- TERF2 (telomeric repeat binding factor 2)
- TEX2 (testis expressed 2)
- TMSB4X (thymosin beta 4 X-linked)
- TPBG (trophoblast glycoprotein)
- TPM4 (tropomyosin 4)
- U2SURP (U2 snRNP associated SURP domain containing)
- UBA3 (ubiquitin like modifier activating enzyme 3)
- UBE2R2 (ubiquitin conjugating enzyme E2 R2)
- UMPS (uridine monophosphate synthetase)
- YAP1 (Yes1 associated transcriptional regulator)
